Relations of Homo sapiens TBC1D13 in MSigDB transcription factor motif sets, through Pathway Commons

TBC1D13 has its expression controlled by ELK1; HNF4A; SPZ1.